Disease: adenomatoid tumor
Species: Homo sapiens
Database: Alliance of Genome Resources disease annotations
Description: A small, circumscribed, benign tumor of the genital tract, composed of small glandlike spaces lined by flattened or cuboidal mesothelium-like cells. (From Dorland, 27th ed)
Identifier: DOID:746
Synonyms: adenomatoid tumors; adenomatoid tumour; benign localised epithelial mesothelioma; benign localized epithelial mesothelioma
Parent terms: is a benign mesothelioma; is a adenoma
Evidence codes: IAGP association of genotype and phenotype

Associated genes (1):
- TRAF7 (TNF receptor associated factor 7): implicated, IAGP PMID:29148537
